Compound: PD224141
Species: Homo sapiens
Database: Probes & Drugs

Targets (25):
- HIPK2 (homeodomain interacting protein kinase 2): biochemical pActivity 6.5
- DYRK1B (dual specificity tyrosine phosphorylation regulated kinase 1B): biochemical pActivity 8.14
- CLK2 (CDC like kinase 2): biochemical pActivity 7.48
- HIPK4 (homeodomain interacting protein kinase 4): biochemical pActivity 6.21
- TAF1L (TATA-box binding protein associated factor 1 like): biochemical pActivity 9.22
- CDKL5 (cyclin dependent kinase like 5): biochemical pActivity 5.85
- CLK3 (CDC like kinase 3): biochemical pActivity 6.66; cellular pActivity 6.68
- DYRK2 (dual specificity tyrosine phosphorylation regulated kinase 2): biochemical pActivity 6.69
- TAOK3 (TAO kinase 3): biochemical pActivity 5.66
- DYRK4 (dual specificity tyrosine phosphorylation regulated kinase 4): biochemical pActivity 6.51
- GSK3A (glycogen synthase kinase 3 alpha): biochemical pActivity 5.7
- HIPK3 (homeodomain interacting protein kinase 3): biochemical pActivity 6.2
- CDKL3 (cyclin dependent kinase like 3): biochemical pActivity 9.3
- DYRK3 (dual specificity tyrosine phosphorylation regulated kinase 3): biochemical pActivity 5.98
- DYRK1A (dual specificity tyrosine phosphorylation regulated kinase 1A): biochemical pActivity 8.62
- AAK1 (AP2 associated kinase 1): biochemical pActivity 6.97
- PRKG2 (protein kinase cGMP-dependent 2): biochemical pActivity 6.93
- GSK3B (glycogen synthase kinase 3 beta): biochemical pActivity 6.22; cellular pActivity 5.83
- CLK4 (CDC like kinase 4): biochemical pActivity 8.22
- CLK1 (CDC like kinase 1): biochemical pActivity 8.16; cellular pActivity 8.05
- CDKL4 (cyclin dependent kinase like 4): biochemical pActivity 9.1
- TAOK1 (TAO kinase 1): biochemical pActivity 6.22
- HIPK1 (homeodomain interacting protein kinase 1): biochemical pActivity 5.93
- TRIB2 (tribbles pseudokinase 2): biochemical pActivity 7.94
- HASPIN (histone H3 associated protein kinase): biochemical pActivity 5.91
